PD179632
Homo sapiens, Probes & Drugs

Targets (4):
- CYP51A1 (cytochrome P450 family 51 subfamily A member 1): biochemical pActivity 4.5
- ADORA3 (adenosine A3 receptor): cellular pActivity 5.3
- ADORA1 (adenosine A1 receptor): biochemical pActivity 6.03
- ADORA2A (adenosine A2a receptor): biochemical pActivity 6.04
